decreased rate of larval locomotory behavior
Drosophila melanogaster, FlyBase phenotype annotations (phenotypic class, or the anatomical structure affected)

Phenotype that is a decrease in any kind of rate (e.g. speed, frequency) of larval locomotory behavior (GO:0008345). 'larval locomotory behavior' is defined as: 'Locomotory behavior in a larval (immature) organism.'.

Identifier: FBcv:0007549
Synonyms: reduced rate of larval locomotory behavior
Parent terms: is a abnormal larval locomotory behavior; is a decreased rate of locomotory behavior
Aspect: phenotypic class

Genes whose perturbation gives this phenotype (23):
- snRNA:U1:95Ca (small nuclear RNA U1 at 95C a): snRNA:U1:95Ca<Δ> PMID:37917726
- snRNA:U1:82Eb (small nuclear RNA U1 at 82Eb): snRNA:U1:82Eb<Δ> PMID:37917726
- BckdhB (Branched chain keto acid dehydrogenase E1 subunit beta): Bckdhb<Δ> PMID:39838082
- Dad (Daughters against dpp): Dad<P455R> PMID:40249815
- Dld: Dld<Δ> (dominant) PMID:39838082
- BckdhA (Branched chain keto acid dehydrogenase E1 subunit alpha): Bckdha<Δ> PMID:39838082
- Chpf (Chondroitin polymerizing factor): Chpf<424> PMID:41062067
- mir-2b-1 (mir-2b-1 stem loop): mir-2b-1<KO> PMID:38869942
- snRNA:U1:95Cc (small nuclear RNA U1 at 95C c): snRNA:U1:95Cc<Δ> PMID:37917726
- snRNA:U1:95Cb (small nuclear RNA U1 at 95C b): snRNA:U1:95Cb<Δ> PMID:37917726
- Nlg2 (Neuroligin 2): Nlg2<KO70> PMID:37853189
- rhea (rhea): rhea<ABS3> PMID:38662776; rhea<ABS2> PMID:38662776
- Tango2 (Transport and Golgi organization 2): Tango2<G517> PMID:36502486
- snRNA:U1:21D (small nuclear RNA U1 at 21D): snRNA:U1:21D<Δ> PMID:37917726
- shop (shopper): shop<C15> PMID:38416643
- DCAF12 (DDB1 and CUL4 associated factor 12): DCAF12<Δ51> PMID:30670470; DCAF12<B332> PMID:30670470
- snRNA:U12 (small nuclear RNA U12): snRNA:U12<Δ> PMID:38837887
- Dbct (Dihydrolipoamide branched chain transacylase E2): Dbct<Δ> PMID:39838082
- CG44249 (uncharacterized protein): miso<Δ> PMID:38837887
- Echs1 (Enoyl-CoA hydratase, short chain 1): Echs1<CR00484-TG4.1> PMID:39727068
- CG10984 (uncharacterized protein): Ankrd11<Δ> PMID:38837887
- Chsy (Chondroitin sulfate synthase): Chsy<2> PMID:41062067
- Bcat (Branched chain amino acid transaminase): Bcat<Δ> PMID:39838082
